Organism: Drosophila melanogaster
Source: FlyBase phenotype annotations (phenotypic class, or the anatomical structure affected)

Genes whose perturbation gives this phenotype (6):
- pyr (pyramus): pyr<18> PMID:19515694
- Pak (p21-activated kinase): Pak<20> (germline clone) PMID:18996366
- sd (scalloped): sd<9> PMID:18987343
- Git (G protein-coupled receptor kinase interacting ArfGAP): Git<ex21C> PMID:18996366
- ths (thisbe): ths<759> PMID:19515694
- Poxm (Pox meso): Poxm<R361> PMID:17942482

Further genes annotated to more specific terms (1):
- LanA (Laminin A)

Phenotype: muscle cell of ventral oblique muscle 6
Any muscle cell (FBbt:00005074) that is part of some ventral oblique muscle 6 (FBbt:00058449).
Identifier: FBbt:00000622
Synonyms: muscle cell of A2-7 ventral oblique muscle 6; muscle cell of abdominal ventral oblique muscle 6; muscle cell of muscle 17; muscle cell of muscle 17 - ventral external oblique; VO6 cell
Parent terms: is a A1-7 ventral oblique muscle cell; part of ventral oblique muscle 6
Child terms with annotated genes: muscle cell of abdominal 2 ventral oblique muscle 6 (1); muscle cell of abdominal 3 ventral oblique muscle 6 (1); muscle cell of abdominal 4 ventral oblique muscle 6 (1); muscle cell of abdominal 5 ventral oblique muscle 6 (1); muscle cell of abdominal 6 ventral oblique muscle 6 (1); muscle cell of abdominal 7 ventral oblique muscle 6 (1)
